GO term: cellular response to prostaglandin E stimulus
Species: Gallus gallus
Database: Gene Ontology annotations
Description: Any process that results in a change in state or activity of a cell (in terms of movement, secretion, enzyme production, gene expression, etc.) as a result of a prostagladin E stimulus.
Identifier: GO:0071380
Parent terms: is a response to prostaglandin E; is a cellular response to prostaglandin stimulus; is a cellular response to alcohol; is a cellular response to ketone
Aspect: biological process
Evidence codes: IBA biological aspect of ancestor; IEA electronic annotation

Genes annotated directly (4):
- SFRP1 (secreted frizzled related protein 1): involved in, IEA
- PTGER2 (prostaglandin E receptor 2): involved in, IBA; IEA
- ADCY6 (adenylate cyclase 6): involved in, IEA
- AKAP8 (A-kinase anchor protein 8-like): involved in, IEA
